Gene group: MicroRNA host genes
Species: Homo sapiens
Database: HGNC gene groups
Description: In the human genome over half of microRNA genes are hosted by other genes, either in the introns, or to a lesser extent, the exons. Such microRNA host genes can be either protein-coding or non-coding. References: PMID:15364901, PMID:15701730.
Identifier: HGNC group 1690
Child terms with annotated genes: MicroRNA non-coding host genes (MIR#HG) (101); MicroRNA protein coding host genes (850)

MicroRNA non-coding host genes (MIR#HG) (101):
MIR137HG MIRLET7BHG MIR155HG MIR2113HG CARMN MIR3945HG MEG3 MIR124-2HG MIR34BHG MIR9-2HG MIR646HG MIR493HG MIR3667HG MIR3660HG MIR3150BHG PVT1 MIR4527HG MIR106AHG MIR663AHG NEAT1 MIR7-3HG MIR3677HG MIR325HG MIR5689HG MIR3663HG
MIR210HG H19 DANCR MIR4277HG MIR503HG MIR2052HG MIR670HG MIR600HG MIR548XHG MIR302CHG MIR200CHG MIR3681HG MIR142HG MIR378D2HG MIRLET7IHG MIR4453HG MIR3147HG MIR205HG MIR17HG MIR3659HG MIR548BAHG MIR3171HG MIR4280HG MIR122HG MIR130AHG
MIR2117HG MIR202HG MEG8 MIR223HG MIR1302-9HG MIR4713HG MIRLET7A1HG MIR23AHG MIR4435-2HG MIR4307HG MIR222HG MIR4422HG MIR365BHG MIR4290HG MIR1-1HG MIR30DHG MIR548A1HG MIR3976HG MIR9-3HG MIR4733HG MIR100HG LINC-PINT MIR497HG MIR9-1HG MIR124-1HG
MIR217HG MIR4300HG MIR34AHG MIR181A2HG MIR99AHG MIR4458HG MIR3142HG MIR4432HG MIR1915HG MIR181A1HG MIR1302-2HG MIR31HG MIR193BHG MIR22HG MIR219A2HG MIR3936HG MIR4500HG MIR550A3HG MIR133A1HG MIR29B2CHG MIR200BHG MIR570HG MIR194-2HG MIR762HG MIR381HG
MIR924HG

MicroRNA protein coding host genes (850):
MICAL2, WDR91, GNAO1, MIB1, NSRP1, CRYGN, POLG, TNS1, KCNT2, GIPR, ADCY7, SCP2, PSME2, TRIB2, EPCAM, MAPK8IP3, C3orf52, PIM3, LCN6, KIF18B, MEGF6, PATJ, IKBKE, MARS1, ITGAL,
COL4A2, AP2A1, CLUH, IMMT, PTPRN, PDE4D, CPSF1, PRMT1, MED24, TLE3, LPIN1, SLIT3, ASH1L, RUNX3, HECTD4, ARRB1, BOP1, TAOK1, TPCN1, SIPA1, GPC5, FGF14, PIEZO2, ZNF385B, AKT2,
SCRIB, ASTN1, ELOVL1, PYROXD2, WDR44, PRKG1, EGFL7, TARS2, BBC3, ARB2A, EML2, RGS6, SLC25A13, NELFE, LYRM4, ARL2, SCHIP1, HS3ST4, PTPRJ, AP1B1, POR, PTMA, MYH6, XKR6, SORCS2,
RUBCN, TTF2, ARL15, IGF1R, KIRREL3, FOXP2, RANGAP1, ITCH, TMEM245, PLCG1, VMA12, AEBP1, PTK2B, HBS1L, AK1, TBC1D2, TMEM187, EXOC7, CLCN5, MXD4, IRAK3, TNS2, MAD1L1, HMGA1, APOLD1,
PLCL2, SYT12, CRYL1, TMEM258, NAALADL2, L2HGDH, SACK1H, PDE2A, RUVBL2, PRDM16, ERBB4, FSTL4, AATF, ROPN1L, DIP2C, SRSF2, LARP1, RBBP8, LRRC26, DGKZ, VAV3, ZNF107, MALL, KALRN, EBF3,
IHH, SLC25A17, TUFM, GNAI2, KLF7, ANK1, SYVN1, CD22, COL7A1, PANK2, SHANK2, PLPP1, MED13L, FXYD3, GFI1B, RPL10A, ATF2, RNF170, RPS6KA4, NVL, DDX52, RABL6, ZSCAN22, AGPAT1, RALGAPB,
ABR, ADAMTSL4, DBNL, SCARA3, PRKCA, ALDH2, DPCD, CCAR1, EHHADH, MISP3, POLR1F, TRIM28, CIT, CUL4A, GDF15, AMOT, UBAC2, GNAI3, IGSF10, DMXL1, LONRF1, RTCA, RBPMS2, ERC2, KIAA1217,
SLC12A3, RADX, ZYX, PNKD, PRIM2, RPL8, BCL7C, COPZ1, FAM50A, CHCHD3, EIF4G3, CAMK1D, VWA8, DGCR8, ATP11C, HAUS4, SMC1A, TMEM42, BTG4, RBMS1, GALNT7, LINGO2, HOXC5, PLEKHA1, LRWD1,
SHMT1, NELFA, CAPN15, KIAA0930, SNAPC5, ZNF710, MYH7B, FAM114A1, FKBP1A, CNNM4, TANC1, FHIT, PDHX, MCAM, RAB11FIP4, KCTD1, EIF4H, NDUFS8, MTMR3, TPST2, GCN1, ERI1, PIAS3, DMD, SGCZ,
SYT1, PYCR2, NUMA1, SEC24B, AP3S2, PDCD4, ARNT2, EIF4A2, CELSR3, LEMD1, KDM2B, MYH7, SGIP1, NHERF1, SSH1, CHD2, SLC25A15, TOMM40L, MAPK10, SPTB, YPEL2, GRID1, USP20, TCEANC2, TNFAIP6,
DOCK10, TRPM1, FAM78B, RTN4R, LARGE1, CTDSPL, MPP7, P4HA2, CUX2, AGFG1, COL27A1, SPAG16, WWP2, GALNT10, RPS6KA2, SEPTIN6, ZNF766, HEATR6, DNM3, CBX5, PLEKHJ1, NAA25, AFTPH, MARF1, FOCAD,
FZD8, PPP2R1A, NFE2L2, COLQ, KRT15, LDLR, NDE1, MEAF6, CCNYL1, ZNRF2, ACBD6, ATP2B2, HNRNPK, LAMA5, FUBP3, NOTCH1, EIF3C, KANSL2, MEIS2, RIPK4, CHRM2, MINPP1, STIMATE, GRM8, TMCC3,
AEN, DCAF6, PPARGC1B, DOCK2, CAMSAP3, DDIT3, NTMT2, ANTXR1, RNF130, ARHGAP10, SLC26A6, BIRC7, EDA, CTBP2, HSP90B1, PFKFB3, FBXL7, ACAP3, TTC21A, TPRA1, PADI3, SLC35F3, RTN1, MAST1, NDRG2,
RALY, KAT2B, LMNB2, DGAT1, DRD2, RNF216, DAPK3, ZNF653, FASTKD2, COL18A1, NMNAT1, ESRP2, TESK1, BCL3, IRF8, RAB3GAP2, ANKRD54, ANKH, RBFOX1, SKA2, CDC73, AMH, PISD, NETO1, FAT2,
PRKCB, NR2F2, ZNF207, CALCR, MGA, KLB, MYLIP, JAG2, DDR1, FOXP1, TLN2, MGAT4B, ZDHHC14, NHSL1, FUT8, CPE, GALNT1, SP4, NAV1, TIGD1, NSMF, HECW1, PCBD2, DICER1, ULK3,
CCDC186, NHS, ARHGEF2, ANAPC1, GPR75-ASB3, FAM184A, LIN7A, RASSF3, MYOM2, OPLAH, DOCK3, PTPRN2, SLC12A7, R3HDM1, DLG1, PFKM, COL17A1, LRRC69, SEMA3F, AMOTL2, MEGF8, LIMA1, ZC3H12A, ZRANB2, TRAPPC4,
EEF1G, PPP3CA, DCC, PHLDB1, LPP, TMEM179B, COX7C, SBNO1, SPTBN5, HOXD4, MYO5C, HDAC4, DYM, WNT9A, ARHGEF11, PURB, DHX30, ST8SIA4, IK, PRRC2A, PABPC1, ABHD16A, RPS6KA1, REXO1, CERS6,
DYRK1B, MRE11, MTRNR2L8, ZBTB20, SOX6, LSP1, VGLL1, UGT8, HPSE2, CCNF, NOL6, CKS1B, ZCRB1, SREBF1, SLC7A5, ARID4B, SLC39A1, TONSL, RGS22, NGFR, PTPN3, DNMT3A, ST6GALNAC5, CYRIB, RIPOR3,
JMJD1C, CUL2, PANK3, POLR2F, NAV2, MLPH, KLHL3, TMEM164, STMN1, WDR46, TRPM3, CHRDL2, TP63, CCDC40, NEFL, UGCG, CHLSN, COPG1, EBNA1BP2, MLLT6, EVL, SDCCAG8, ACSS3, ENO1, TNIK,
RAD21, DDX5, TANGO2, UCK2, GTF2F1, TEDC2, SKAP1, TMEM39B, EXOC4, KCNIP4, ATP10A, GTF3C5, SMC4, TMEM132C, GPR108, KIFC3, TNKS, TRAF2, HS6ST3, ZNF141, LDLRAD4, KRIT1, NALF1, C4orf50, LDLRAD3,
TRIP6, PTBP1, CDC20B, PTK2, CDC16, SH3TC2, SYNGAP1, SFRP1, CTPS2, SPACA6, CFAP44, MYH9, SCUBE2, MCU, LAPTM5, NFYC, MYO1E, PFDN6, GALNT17, PCNX3, CLMB, XXYLT1, PLEC, SHROOM3, GDF5,
RYR2, SEMA5A, ATP6V0A1, OBSL1, RPL28, SON, AMBRA1, ATG4D, HUWE1, STXBP5L, KLHL25, FOXP4, PMP22, SLC35B2, MED25, BCAS1, HPS1, FKBP5, NXF1, HTR2C, KDM1A, VWA5B2, DALRD3, CHPF2, NUP210L,
USP15, ELMO1, BAALC, RNPEP, ERBB2, CTNNA3, PITPNC1, ATF5, RGS19, EGFL6, SLA, MIIP, IGF2BP2, DOCK5, PFKFB4, CACHD1, MTUS1, COL5A2, CDC37, PDIA5, VPS39, HGS, MRC1, CCDC92B, TBC1D17,
TMF1, LIFR, NFATC2IP, NDUFAF6, L3MBTL4, KCNK1, CACNG8, PINX1, RCL1, TATDN1, CDH23, SVIL, ARF1, NEURL1B, UBTF, TNPO1, WDR82, NOS1AP, DDX54, ATG2A, DNM2, PCED1B, NFATC2, ODF2L, KHSRP,
HSF2BP, TRPC6, DENND1A, UCKL1, PIEZO1, TRIM25, CYP19A1, COXFA4L3, FADS1, SH3BGR, FSTL1, TRIM11, MAP7D2, ATXN10, SPATA13, GRK5, SREBF2, NRBP2, PIGT, SEMA4G, EYA2, HNRNPA3, ARL10, HOXB3, ZFR,
CASC3, ST7, PACSIN3, GATAD2A, AGPAT5, TLN1, TMEM232, ARPP21, ST3GAL3, LRMDA, FAM120B, UMPS, IL18RAP, ADAMTSL1, TMEM181, ISOC1, GAB1, COPZ2, ATP5MK, CREB3, MEST, ENDOV, TENM4, PHF2, PHC2,
FARP2, COMT, HOXD1, ARHGAP6, LMBRD2, FGF13, PLD3, DTL, LFNG, LPCAT1, F13A1, NRXN1, TOM1, MZT2A, FBXL18, EXOSC4, SLC12A8, NADSYN1, MLLT3, B9D1, BMP2K, GABRA3, CLYBL, METAP1, CALR,
TNK2, IPO9, VMP1, TTC27, DHRS3, GABRE, DVL1, CMIP, TCIRG1, INTS11, JAG1, KDM5C, PITPNM2, PAX5, B3GNT2, RAB40B, SCD5, GCH1, ASB2, PANK1, CHM, TECR, ZFPM1, ABCC10, SLC16A3,
UBA7, BABAM2, CDH13, FMO3, PER1, SHOC2, BECN1, SUPT3H, PLCD3, RIC8A, SPINK8, MUC5B, SCARA5, HLA-B, PPP6R1, CTDSP2, LAMB3, UNC119B, APBB3, CKAP5, WDR1, SEMA7A, IL1RAPL1, SLC25A21, STRN3,
SLC6A16, EZH1, MYO5B, LYST, NOP56, BIRC6, TNFRSF1B, EED, NOTCH3, FBXW7, ARMC9, PRKD2, PTOV1, MCM7, FAM89A, TUFT1, BID, NRDC, POLR3F, RNF220, PIGL, QARS1, ATAD2, CKS2, HNF4A,
MGAT5, CCPG1, ACMSD, DENND4A, DPY19L1, CLU, RAPGEF2, CTDSP1, AP1S1, SND1, ARFGAP1, DPH6, GAN, SZT2, MICAL3, KIF1B, TRMT2A, TRRAP, DNAJC5, RNF5, MGRN1, GULP1, AKAP13, RXRA, PPFIA1,
TRAPPC14, AIP, EPHB2, MAP2K4, WLS, LASP1, SH2B2, STIM1, ANKRD28, ABCA6, ANP32A, FARP1, VTI1A, PC, CLDN11, ANK2, WDR26, FLVCR2, ALDH4A1, TPCN2, COL3A1, SIDT1, RAPGEFL1, DKC1, TENM3,
ABCF1, UHRF1, POFUT1, SEMA3B, IARS1, PCDH15, SLIT2, MS4A4E, OSBP, ABLIM2, RBM47, FBRSL1, OSBP2, LRP1, DSCAM, PKD1, DIS3L2, ADGRB2, CD58, SNX8, STS, ANKRD30B, GOSR2, RPS19, CYLD,
ECHS1, TMEM94, TECTB, IGF2, ARHGAP24, LMTK1, CDC5L, CPNE4, POLM, HS3ST3A1, GPC1, CHST11, CDK4, POU2F2, PINK1, SNCB, GOLGA8A, SLC35F5, CADM2, CAMTA2, AOPEP, ADCY6, CTIF, NPC2, GOLGA8B
